# SUPT1

Organism: Homo sapiens
Source: Harmonizome dataset CCLE Cell Line Gene Expression Profiles
Set type: cell line
Association: gene-cell line associations by differential expression of gene across cell lines
Measurement: gene expression by microarray

Human T cell lymphoma cell line; established from the pleural effusion of an 8-year-old boy with T-lymphoblastic lymphoma in relapse. (BRENDA Tissue and Enzyme Source Ontology, BTO_0003582)

High expression (705):
ZNF423, HES5, PITPNM2, NOTCH1, PTCRA, CD3G, LOC100507600, NUDT9P1, CYFIP1, ARHGAP19-SLIT1, ATP6AP1L, C17orf67, FAM187B, DGCR8, MTRFR, OR2H2, ELP6, FOCAD, GMNN, ZNF207, SRMS, OCLM, VIPR2, KLLN, KCNK4,
KNL1, ING5, CATSPERZ, MVB12B, CFTR, TASP1, SH3GL3, BOLL, PCBP1-AS1, GPANK1, MPHOSPH9, CD3D, IWS1, HES4, LRTM3, LZTFL1, KIF3A, ZSCAN1, CD1A, ADAMTS17, SH3TC1, CPA5, CD8A, CD1D, USP49,
SALL3, SHQ1, PPEF2, ACTRT2, EQTN, GSC2, FUT2BP, SLC29A1, CD247, UCMA, DBIL5P, TRA2B, CEP70, CD1B, IL4, NCR2, CD1E, RAD54L, SIVA1, CDR1, SKA3, CDC45, CHRNA10, ADA, CENPO,
MTMR8, FGR, NOTCH3, MAL, MAP3K19, CAMK4, PGBDF, CNPY3, NCAPH2, SPATA31E1, TRBV7-3, LOC150051, CD300A, DRC5, TAF6L, CAPSL, SLIT1, SETMAR, ZNF184, NRARP, ZFP1, MAGEE2, BLM, C17orf78, CD8B,
PPP4R2, CNTROB, TMEM31, SHANK2-AS3, EZH2, FFAR1, SMPD3, ZNF107, DCP1A, NLRP8, ZNF138, URM1, ZSCAN32, GPR25, MYO7B, DUS3L, OR10C1, CD1C, MIS12, SPEM2, ZNF280D, RAG2, SERPINB12, LEP, FABP2,
SPATA45, EWSR1, HEXA-AS1, GLB1L3, CCDC66, CASP12, SMC1B, PFKFB1, CENPM, METTL17, CEP78, WNK2, CBLIF, ELP5, KRTAP4-11, ELOVL4, EPOP, LOC645188, NDUFAF5, TRBC2, MROH8, SGF29, C9, TEX26-AS1, MLH1,
OR1Q1, EPHB6, RORC, HACD4, SH2D1A, VPS26B, H4C7, DNAJC27-AS1, EPM2A, POLR2A, ZNF668, LOC388882, ANAPC15, LCMT2, KRTAP4-3, PCGF5, TSPYL3, NEU3, SPATA31H1, GTF3C5, TFDP2, LINC01590, ZNF837, EXOG, MND1,
TRAT1, ZNF740, ROCK1, GNB1L, PCBP3, DNAH9, MAGEB4, LCK, TBCD, CHEK1, ROR2, TTTY11, ZNF273, GUCY2F, CENPW, ARHGAP33, SHANK1, EPHX2, ARMC12, BYSL, LOC155060, SLC7A3, MPHOSPH10, PWRN1, C9orf43,
TRAV10, CEACAM3, RRM1, NRDE2, LARP7, LOC728084, KCNT1, ANKRD55, LOC148413, ALYREF, PIN1P1, RBM45, NTN5, FYB1, PLCL1, GNRH2, GID4, RBMXL2, OGN, H4C2, DCLK3, TRIM36, WFDC13, PRMT7, LOC91450,
SPRY3, TRAIP, ADAD2, TTI2, RXFP2, ABCC12, CCR9, OR2L1P, ZNF174, PRPF18, LOC100505555, BANP, EME1, TOE1, RFPL3, NUDT5, KLK15, EEF1AKMT1, NRL, AVPR1A, C15orf32, VN1R5, KANSL2, CATSPERE, RESF1,
NXF1, POLG, CCER1, ZNF3, OPRM1, LOC645321, P2RY4, ZNF101, ZNF767P, FANCM, MED20, ATG10, LOC400620, CEP192, LINC00029, SNRNP48, SUPT16H, MYOM2, ZNF346, SLC25A2, SARDH, TMPRSS6, RPS6KB2, MEPE, TRAV16,
HDAC4, USP42, STMN1, ZNF18, TTTY12, PPWD1, SMYD4, KIF15, CD3E, MAGOH, GDF9, C9orf50, DHX8, BHLHE23, PRR3, FGD3, SSR4P1, TCF7, RHBDD1, PRR30, LOC100506895, GPR50, ASTE1, CRACR2A, RPP30,
CASP2, B3GAT1, TCHP, ABCG4, FGF17, SEC24B, SNRPF, SHLD1, RNF217-AS1, LINC00612, TOP3A, ZAP70, PAIP2, H2BW2, NRN1, KCNJ4, VWCE, PPEF1, DNAJB8, LEAP2, LHX5, CTAGE11P, TIAL1, WDR33, CCDC172,
PRPF19, LDHC, MCM5, LOC100505932, TTC16, DHX9, GARIN5B, ISY1, RBMY3AP, GPR45, CCDC12, ZNF671, LOC100130503, CD6, CHI3L2, MEIG1, OR8B2, UCP1, GIPR, IRX1, MSI2, LOC100147773, SLA, LOC100130548, CLEC10A,
COPS3, THYN1, DTX1, CD163, TSSK1B, MIR9-2HG, DKFZp451B082, SMC3, ASB3, NLGN4X, NUDT1, TRNAU1AP, LDLRAD4, ATP2A3, KHDC1, NUCB2, PRRG3, FANCD2, NEIL3, NOM1, IL5RA, CASR, TAF5, SLX4IP, PXT1,
ZC3H11D, ZNF480, HIRA, GNAT2, TMOD4, RPL3L, SMG9, PAXIP1, ADCK1, KRTAP5-9, LINC00311, PMS2P1, CEP43, ESYT2, ARMC6, LEF1, INPP5K, THEMIS, LOC100128176, ATG101, POLA2, CD40LG, ZNF8, SLC2A4, TRMT2A,
NEDD1, TWNK, LNP1, SRRT, DCTPP1, RSBN1L, LOC100505985, ACOT7, COQ7, ATP4A, CCL19, DDX39A, GCM1, SEBOX, RFPL1, LOC100130331, ZNF232, LOC574538, PPY2P, ZKSCAN7, EXO1, DPPA4, IKZF2, TSPO2, PANK4,
G6PC2, LOC100132356, SGO1, TTLL11, DELEC1, BRME1, LGI3, THUMPD3, MAPDA, ZGRF1, SLC14A2, AIPL1, PCDHGC4, TMIGD2, SACM1L, RPUSD2, TAT, SP7, MTF2, SSBP2, LINC00486, KIF22, USP1, PYDC1, CHCHD5,
PDSS1, LARS2, THOC1, POLR3K, SHISA9, CHRNA3, TEX11, RANGRF, SLC6A7, DDX23, LINC00174, PRND, GTF2B, UBAP1L, CMAHP, SLC13A2, ABCD4, KCNK7, FCAR, KCNA4, CFAP74, PCAT4, BCL11B, KLF12, RGN,
CHD4, IFNA8, ZNF71, LRCH1, CD2, CD5, IL27, ZCCHC10, KRT79, WDR90, MCTS1, RNASEH2C, TTF1, C16orf89, C9orf40, TRBV24-1, KMT5C, LOC339807, NCBP3, ZAN, ZNF675, GRIK1, PRAMEF12, LYG1, PIH1D1,
BCHE, CYP17A1, NLE1, ELAC1, SEPTIN1, USPL1, SRPK2, WDR59, SNAPC5, PCNT, LOC100506351, POLD2, PTP4A2, FUZ, PLK4, GLRA1, EBLN2, BUD13, SRF, PVRIG, PGK2, NLGN3, NOX3, USF1, RBMX2,
HNRNPCL1, LINC00528, TAS2R8, CCNA2, KCNA6, LOC100505716, CCND3, FAM120B, ZNF519, DNAJC17, PROZ, RAD51D, CD4, CIDEA, LINC00588, MYLK2, FBXL12, FBXL19, SPC25, LRRC63, SUSD4, CRYGC, ADAMTS9-AS1, VANGL1, TSPYL6,
AFG3L1P, TTK, ZNF398, ADH4, PLA2G2E, CRB1, IZUMO2, LINC01550, PON1, RFC4, SOX3, PSAP, CD28, GIMAP7, ZNF689, PPIH, NSMCE4A, S1PR3, KCNK9, RAG1, OR3A2, KIR3DL1, POM121L2, BTNL3, ING3,
CLEC4A, GPR82, ZNF324B, DRP2, SPTA1, AEBP1, INTS15, AMH, SRSF2, PSMA6, CD7, CD300LD-AS1, MYO18B, PRMT5-AS1, ADGRB2, DUSP2, ASPRV1, ASB10, ZNF576, CFAP20, CLEC4G, IFNG, NPPC, LOC100505609, ADGRF2P,
KATNA1, LRTM1, VRK1, RPA1, NUP43, MTPAP, PMPCB, GPR137, ECHDC1, JAML, PRR34, ABT1, KERA, TATDN2, LOC100507468, DCAKD, ITK, PRDM11, ENO1-AS1, TOPBP1, UBN1, CIBAR1-DT, C2orf42, RGS8, KANSL3,
DDX46, DMAC2L, LOC286178, ZNF143, C6orf118, LDAH, PNLDC1, PRSS54, BDH2, PPP2R5D, RP1L1, NEK2, U2AF1, HSD17B6, ADAMTSL2, SRSF10, RBBP6, CCNB2, SAXO4, YTHDF2, OSGEP, DNASE1, POU4F3, IL22, FKBP5,
LILRA1, EVX1, TAF3, MMD2, HNRNPL, COPS4, NMRAL1, NUP88, RIOK1, LAT, CRHR1, TLE5, VWA5B1, EVI5L, LZIC, NUP50, GHRHR, HRG, DNTT, ZBTB37, NUP54, GRM1, ZNF22, HSPA14, MGAT4A,
DUSP19, CXorf58, RAD51C, IQCF3, SIT1, CTCF, CA8, ARPP21, CHST2, LOC284933, MCM8, LOC100507156, IGLV5-45, PACSIN1, TRAV39, NOL12, UBE2DNL, GLT1D1, ADCK2, LOC728743, SLC22A8, CXCR5, CD209, CSH2, SPINK7,
PPIG, CEP19, GNA15, IFNA1, DCAF11

Low expression (183):
SPTSSA, MGST3, KLHL35, MIR23AHG, NPTN, DSC1, HS1BP3, GOLPH3, CYP51A1, SMAD5, PTPA, GRINA, FAM135A, MPST, ARL6IP1, KLF2, SNX14, MTMR12, ZNF180, SERINC1, P4HB, GNS, TGM5, LRP3, EXOC1,
TMEM150A, DEF8, CLCC1, TST, SLC50A1, RNPEP, AK1, PSG2, URB1-DT, FUCA1, ARHGEF12, PEA15, DNAJC10, GRN, GHRH, BAX, UGDH, PRELID2, MGAT4B, ATRN, IDH1, COA3, NUDT16, LOC100506071, MAN1B1,
PDK2, ZFAND1, CD63, KDELR2, TSPAN31, C1orf94, ZC2HC1A, GPD2, IFNGR2, PLOD1, CANT1, TMEM168, SELENON, HEATR5A, PLXNB2, ADAM9, IFNA10, ACVR2A, ZSCAN9, FKBP2, ASPH, RAB4A, GNPNAT1, SPATA31G1, C1QC,
RHBDF2, DSTN, SEMA4C, THEM6, CMBL, FCGR3B, GPT2, DTD1, USP40, XBP1, EMX2, ELOVL3, PHPT1, ZNRF3, THAP10, PXN, CCPG1, RRM2B, BLVRB, PLD6, HYLS1, SC5D, DPCD, MCRIP2, MAPK12,
ACOT9, KCTD3, ARFIP1, UEVLD, LOC100288123, LAMC1, REEP5, CLOCK, SETD6, MMRN1, PLOD3, CTPS2, SPA17, GORASP2, ACKR5, OSBPL1A, REC8, TMEM184C, SPRYD7, SPATA20, NFKBIZ, DNASE1L1, SEC63, AGRN, TRIO,
C11orf24, CPNE2, SLC2A4RG, FAM50A, LOC100505710, TSPYL1, SKAP2, STX3, DNAJC4, UNC13B, RAB2A, ERMP1, TSPO, EPHA10, PTPN13, COTL1, CAST, CD164, SPHAR, RALB, TM2D1, SRXN1, TXNIP, CDC14B, TTC38,
SOCS6, CSGALNACT1, LMNA, BNIP3, PNRC1, ARFGEF2, SLC25A13, NAGLU, NHERF2, TNS3, IMPACT, DLGAP4, GCM2, MYO1C, C5orf22, ZFAND4, NEBL, FCHO2, ACER3, IER5, SSR3, KRT6A, ATG9A, CHAC1, PCBD1,
SYNGR3, BMPR2, RIN2, COMMD7, PLEKHB2, DMD, DHX32, OR10A5
